extracellular negative regulation of signal transduction
Sus scrofa, Gene Ontology annotations

Any negative regulation of signal transduction that takes place in extracellular region.

Identifier: GO:1900116
Synonyms: down regulation of signal transduction in extracellular region; down-regulation of signal transduction in extracellular region; downregulation of signal transduction in extracellular region; negative regulation of signaling pathway in extracellular region; negative regulation of signalling pathway in extracellular region
Parent terms: is a negative regulation of signal transduction; is a extracellular regulation of signal transduction
Aspect: biological process
Evidence codes: IEA electronic annotation

Genes annotated directly (1):
- ZNF653 (zinc finger protein 653): involved in, IEA
